Kinase: PRKCB (protein kinase C beta)
Organism: Homo sapiens
Source: KEA3, mentha library
Content: binding partners from mentha

Interacting proteins (66):
- AFAP1 (actin filament associated protein 1)
- AKT1 (AKT serine/threonine kinase 1)
- ARRB2 (arrestin beta 2)
- BTK (Bruton tyrosine kinase)
- CARD11 (caspase recruitment domain family member 11)
- CASR (calcium sensing receptor)
- CDK1 (cyclin dependent kinase 1)
- CHUK (component of inhibitor of nuclear factor kappa B kinase complex)
- CSF2RB (colony stimulating factor 2 receptor subunit beta)
- DAB2 (DAB adaptor protein 2)
- EGFR (epidermal growth factor receptor)
- EP300 (EP300 lysine acetyltransferase)
- FN1 (fibronectin 1)
- GNA12 (G protein subunit alpha 12)
- GNA13 (G protein subunit alpha 13)
- GRK2 (G protein-coupled receptor kinase 2)
- GSK3A (glycogen synthase kinase 3 alpha)
- GSK3B (glycogen synthase kinase 3 beta)
- H1-0 (H1.0 linker histone)
- H1-1 (H1.1 linker histone, cluster member)
- H1-5 (H1.5 linker histone, cluster member)
- H3C12 (H3 clustered histone 12)
- HSP90AA1 (heat shock protein 90 alpha family class A member 1)
- HSP90AB1 (heat shock protein 90 alpha family class B member 1)
- HSPA4 (heat shock protein family A (Hsp70) member 4)
- IBTK (inhibitor of Bruton tyrosine kinase)
- IKBKB (inhibitor of nuclear factor kappa B kinase subunit beta)
- IKBKG (inhibitor of nuclear factor kappa B kinase regulatory subunit gamma)
- ITGB2 (integrin subunit beta 2)
- ITGB3 (integrin subunit beta 3)
- KCNA5 (potassium voltage-gated channel subfamily A member 5)
- LMNB1 (lamin B1)
- LSP1 (lymphocyte specific protein 1)
- LYN (LYN proto-oncogene, Src family tyrosine kinase)
- MARCKS (myristoylated alanine rich protein kinase C substrate)
- MBP (myelin basic protein)
- NCAM1 (neural cell adhesion molecule 1)
- NCF1 (neutrophil cytosolic factor 1)
- NUMB (NUMB endocytic adaptor protein)
- PDLIM5 (PDZ and LIM domain 5)
- PDPK1 (3-phosphoinositide dependent protein kinase 1)
- PHLPP1 (PH domain and leucine rich repeat protein phosphatase 1)
- PHLPP2 (PH domain and leucine rich repeat protein phosphatase 2)
- PPM1A (protein phosphatase, Mg2+/Mn2+ dependent 1A)
- PPP1CA (protein phosphatase 1 catalytic subunit alpha)
- PRKCA (protein kinase C alpha)
- PRKCB (protein kinase C beta)
- PRKCD (protein kinase C delta)
- PTPA (protein phosphatase 2 phosphatase activator)
- RACK1 (receptor for activated C kinase 1)
- RASGRP3 (RAS guanyl releasing protein 3)
- RB1 (RB transcriptional corepressor 1)
- RBCK1 (RANBP2-type and C3HC4-type zinc finger containing 1)
- RGS2 (regulator of G protein signaling 2)
- RIGI (RNA sensor RIG-I)
- RNF31 (ring finger protein 31)
- SDC2 (syndecan 2)
- SHCBP1 (SHC binding and spindle associated 1)
- SYT6 (synaptotagmin 6)
- TERF1 (telomeric repeat binding factor 1)
- TIAM1 (TIAM Rac1 associated GEF 1)
- TINF2 (TERF1 interacting nuclear factor 2)
- TNFRSF1A (TNF receptor superfamily member 1A)
- TOP2A (DNA topoisomerase II alpha)
- TRIM41 (tripartite motif containing 41)
- YWHAG (tyrosine 3-monooxygenase/tryptophan 5-monooxygenase activation protein gamma)
